microRNA set: non-membrane-bounded organelle (GO:0043228)
Species: Homo sapiens
Database: miEAA, GO Annotations indirect mature

microRNAs (20):
hsa-miR-1266-5p, hsa-miR-1293, hsa-miR-3125, hsa-miR-363-5p, hsa-miR-3664-3p, hsa-miR-3916, hsa-miR-4433a-3p, hsa-miR-4476, hsa-miR-4483, hsa-miR-4518, hsa-miR-4768-3p, hsa-miR-6745, hsa-miR-6748-5p, hsa-miR-6756-5p, hsa-miR-6766-5p, hsa-miR-6769a-5p, hsa-miR-6769b-5p, hsa-miR-6859-5p, hsa-miR-6876-5p, hsa-miR-6880-5p
